Set: PMC8384902-mmc2.xlsx-5 POU2F3 High subtype-Gene Symbol POU2F3
Species: Homo sapiens
Database: Enrichr library Rummagene transcription factors
Study: PMC8384902
Set type: gene sets mined from supplementary tables of open-access papers
Resource: https://rummagene.com/

Genes (430):
ACADSB, ACADVL, ACAP3, ACTG1, ADAM15, ADAR, AGPAT1, AGRN, AKT1S1, ALDOA, ALKAL1, ANKRD13D, ANKRD40, ANO6, ANXA1, AP4M1, AP5S1, APH1A, ARID1A, ARRDC3, ASCL2, ATAT1, ATF7IP, ATG101, ATN1,
ATP5F1D, ATP6V0C, ATXN7L3, AURKB, AZGP1, B3GAT3, B4GALT3, BAD, BAG6, BCOR, BOLA1, BRD2, BTG1, BUB3, C2CD2L, CAMTA2, CASZ1, CBX3, CBX5, CCDC106, CD151, CDC25B, CDC42SE1, CDKAL1, CELF1,
CENPB, CHD2, CHMP2A, CHN2, CHORDC1, CIART, CIC, CIRBP, CISD3, CKS1B, CLDN7, COASY, COL9A3, COLGALT2, COPS6, COX20, COXFA4L2, CPSF1, CPT1A, CPTP, CPVL, CREB3L4, CRTC2, CSNK1G3, CSNK2B,
CTDNEP1, CTTN, CXXC5, CYC1, DAXX, DBP, DCP2, DDIT4, DENND4B, DHX37, DIDO1, DLG4, DNAJB12, DNAJC4, DPAGT1, DVL2, E2F1, E2F2, E2F4, EFNA3, EFNA4, ELF3, ELMO3, ELP5, EMG1,
EML3, ENO2, ENO3, ESPN, ESRRA, ESYT1, EXOSC4, EYA2, FADS1, FADS2, FAM174C, FAT3, FAU, FEN1, FKBP2, FLAD1, FRG1, FRMD8, FRMD8P1, FTSJ3, GABARAP, GABPB2, GANAB, GANC, GFER,
GFI1B, GID8, GPAA1, GPANK1, GPR137, GRAMD1B, GSE1, GTF3C5, H1-2, H2AX, H2BC13, H2BC5, H4C1, H4C11, H4C12, H4C13, H4C14, H4C15, H4C16, H4C2, H4C3, H4C4, H4C5, H4C6, H4C8,
H4C9, HDGF, HEXIM1, HM13, HMBS, HMX2, HMX3, HNRNPA1, HNRNPA1L2, HNRNPA1L3, HNRNPA2B1, HNRNPF, HNRNPU, HOOK2, HOXA10, HOXA3, HOXA5, HOXA9, HOXC10, HOXC11, HOXC4, HOXC6, HOXC9, HSF4, HSP90AB1,
HSP90AB3P, HSPA1A, HSPA1B, HSPA8, ID1, ID3, IDH2, IER2, IGF2BP3, IKZF5, IMP4, INTS11, INTS5, IRAG2, IRF2BP2, IRF2BPL, ISG20L2, JAM3, JMJD6, JMJD8, JTB, JUNB, KBTBD4, KCNQ4, KIF1C,
KIF22, KMT2E, KRT8, KRTCAP2, LRATD2, LRP5, LRRC14, LRRC23, LSM2, LUC7L3, LZTS2, MAF1, MAT2A, MATCAP1, MAZ, MBOAT7, MCM5, MCM7, MDC1, MDM4, MED29, MEF2D, MEPCE, METTL23, METTL25B,
MFSD11, MIDN, MLLT10, MLLT11, MLLT6, MLX, MRGBP, MRPL24, MRPL43, MRPL49, MRPS18B, MRPS21, MTA2, MTX1, MUC1, NAGLU, NCAPD3, NCOA3, NDUFB10, NDUFS3, NECAB3, NEDD4L, NFE2L3, NFKBIE, NOL3,
NR2F2, NR4A1, NUDT22, NXPH4, OGFR, PA2G4, PAF1, PAGR1, PBX2, PBXIP1, PCBP1, PCGF2, PER1, PEX14, PFDN6, PFN1, PHB2, PHF23, PIDD1, PIK3C2B, PLA2G4A, PLCB3, PLEKHG2, PLEKHG5, PMVK,
PNKP, PNPLA2, POLR2L, POU2AF2, POU2F3, PPOX, PPP1R10, PPP1R14B, PPP1R16A, PPP1R35, PPP4C, PPP6R3, PRDX2, PRDX5, PROX1, PRPF6, PSMB3, PSMC3IP, PSMC5, PSMG4, PTGR3, PTMA, PTPMT1, PTPN18, PTPN6,
PTRH2, PUSL1, PYGO2, RAB13, RAB34, RAPGEF5, RASD2, RASSF6, RECQL4, REEP5, RGL1, RGL2, RGS13, RHOT2, RNASEH2A, RNF167, RNF5, RPL18, RPL23A, RPLP2, RPS18, RPS2, RPS24, RPS27, RPS9,
SAMD10, SCYL1, SEC14L1, SETD1B, SFXN3, SHARPIN, SHC1, SHMT2, SIK1, SLC25A11, SLC25A22, SLC29A1, SLC33A2, SLC35B2, SLC35B3, SLC39A1, SLC39A11, SLC39A4, SLC3A2, SMARCD2, SMUG1, SMYD2, SOX4, SOX9, SPAG7,
SPEN, SPHK2, SRSF2, SSH3, ST18, STUB1, STX5, SYVN1, TAF6L, TAMALIN, TAPBP, TARBP1, TBC1D17, TBC1D24, TBL1XR1, TBL3, TEDC2, TENM4, TFAP2A, THBS3, TLCD1, TLCD5, TM7SF2, TMEM107, TMEM160,
TMEM161B, TMEM258, TMEM87A, TMUB2, TNFRSF25, TNRC18, TONSL, TRA2A, TRIM2, TRIM28, TRIM46, TRMT112, TRPT1, TSEN34, TSPAN4, TUBB, TUBB2B, TUBD1, TUT1, U2AF2, UBC, UBE2M, UBTF, UBXN1, UCKL1,
UFC1, UQCC3, UQCRH, UQCRHL, USP21, VAMP2, VARS1, VEGFB, VMA22, VMP1, VPS28, VPS51, VPS52, WDR46, WDR74, WDR90, ZBTB22, ZBTB45, ZBTB7B, ZC3H4, ZFHX3, ZMIZ1, ZMYND8, ZNF217, ZNF3,
ZNF512B, ZNF580, ZNF598, ZNF608, ZNF710
